GO term: mitochondrial outer membrane translocase complex assembly
Species: Canis lupus familiaris
Database: Gene Ontology annotations
Description: The aggregation, arrangement and bonding together of a set of components to form a mitochondrial outer membrane translocase complex.
Identifier: GO:0070096
Synonyms: mitochondrion outer membrane translocase complex assembly; TOM complex assembly
Parent terms: is a protein-containing complex assembly; part of outer mitochondrial membrane organization
Aspect: biological process
Evidence codes: IBA biological aspect of ancestor

Genes annotated directly (2):
- MTX3 (metaxin 3): involved in, IBA
- MTX1 (metaxin 1): involved in, IBA
